Organism: Rattus norvegicus
Source: Rat Genome Database disease ontology annotations
Evidence codes: IEP expression pattern; ISO sequence orthology

Genes annotated directly (2):
- F7 (coagulation factor VII): IEP PMID:2810399
- F2 (coagulation factor II, thrombin): ISO from ClinVar PMID:11154146; ISO PMID:1349838; ISO PMID:14629473; 2 more

Further genes annotated to more specific terms (4):
F10 Vwf Ggcx Atp6ap1

Disease: prothrombin deficiency
A thrombophilia that is characterized by bleeding symptoms due to low levels of circulating prothrombin, and has material basis in autosomal recessive inheritance of homozygous or compound heterozygous mutation in the gene encoding coagulation factor II, also known as prothrombin, on chromosome 11p11.
Identifier: DOID:2235
Synonyms: congenital factor II deficiency; factor II deficiencies; factor II deficiency; hypoprothrombinemia; hypoprothrombinemias
Parent terms: is a autosomal recessive disease; is a hemorrhagic disease; is a thrombophilia; is a Inherited Blood Coagulation Disease; is a Coagulation Protein Disorders
Child terms with annotated genes: Congenital Prothrombin Deficiency (6)
